# melanocyte adhesion (GO:0097326)

Organism: Rattus norvegicus
Source: miEAA, GO Annotations indirect mature

microRNAs (1):
rno-miR-193b-3p
